# Filariasis

Organism: Homo sapiens
Source: Enrichr library Jensen DISEASES
Set type: genes associated with a disease
Resource: http://diseases.jensenlab.org/

Genes (22):
CD4, CD40LG, CHIT1, COLEC10, EPX, GPT2, HERPUD1, IFT43, IL10, IL4, IL5, KIF22, KRT31, MAS1L, MFF, MT-CO1, NARS1, NARS2, SLA, SSPN, TLR2, TNFRSF18
